Organism: Mus musculus
Source: MSigDB 2026.2.Mm, GO biological process

Members (10):
- Myh9 (myosin, heavy polypeptide 9, non-muscle)
- P2ry1 (purinergic receptor P2Y, G-protein coupled 1)
- Gper1 (G protein-coupled estrogen receptor 1)
- P2ry6 (pyrimidinergic receptor P2Y, G-protein coupled, 6)
- Plcd1 (phospholipase C, delta 1)
- Arrb1 (arrestin, beta 1)
- Ntsr1 (neurotensin receptor 1)
- Pou1f1 (POU domain, class 1, transcription factor 1)
- Lhcgr (luteinizing hormone/choriogonadotropin receptor)
- Grk2 (G protein-coupled receptor kinase 2)

Gene list: GOBP_REGULATION_OF_INOSITOL_TRISPHOSPHATE_BIOSYNTHETIC_PROCESS
regulation of inositol trisphosphate biosynthetic process
Exact source: GO:0032960
